# negative regulation of retinoic acid receptor signaling pathway

Organism: Gallus gallus
Source: Gene Ontology annotations
Aspect: biological process
Evidence codes: IEA electronic annotation

Any process that stops, prevents, or reduces the frequency, rate or extent of retinoic acid receptor signaling pathway activity.

Genes annotated directly (2):
- CALR (calreticulin): involved in, IEA
- CNOT1 (CCR4-NOT transcription complex subunit 1): involved in, IEA

Identifier: GO:0048387
Synonyms: down regulation of retinoic acid receptor signaling pathway; down-regulation of retinoic acid receptor signaling pathway; downregulation of retinoic acid receptor signaling pathway; negative regulation of RAR signaling pathway; negative regulation of RAR signalling pathway; negative regulation of retinoic acid receptor signalling pathway
Parent terms: is a regulation of retinoic acid receptor signaling pathway; is a negative regulation of intracellular signal transduction
Regulates: negatively regulates retinoic acid receptor signaling pathway
